Organism: Homo sapiens
Source: Harmonizome dataset DISEASES Text-mining Gene-Disease Association Evidence Scores
Set type: disease
Association: gene-disease associations from automated text-mining of biomedical literature
Measurement: association by text-mining

Genes (10):
- LAMP2 (lysosome associated membrane protein 2)
- GAA (alpha glucosidase)
- GNE (glucosamine (UDP-N-acetyl)-2-epimerase/N-acetylmannosamine kinase)
- ATP12A (ATPase H+/K+ transporting non-gastric alpha2 subunit)
- ATP4A (ATPase H+/K+ transporting subunit alpha)
- EMD (emerin)
- LAMA2 (laminin subunit alpha 2)
- DMD (dystrophin)
- HLA-A (major histocompatibility complex, class I, A)
- ACHE (acetylcholinesterase (Yt blood group))

Gene list: x-linked myopathy with excessive autophagy
